GOCC_SUPRAMOLECULAR_COMPLEX
Homo sapiens, MSigDB 2026.2.Hs, GO cellular component

supramolecular complex

Exact source: GO:0099080

Members (1750):
ABCC9, ABI2, ABITRAM, ABLIM2, ABRA, ABRAXAS2, ACIN1, ACKR2, ACTA1, ACTA2, ACTB, ACTBL2, ACTC1, ACTG1, ACTG2, ACTL6A, ACTL6B, ACTL8, ACTN1, ACTN2, ACTN3, ACTN4, ADAMTS4, ADAMTSL3, ADAMTSL4,
ADAMTSL5, ADORA2A, ADPRHL1, AFAP1, AFF2, AGO1, AGO2, AGO3, AGO4, AHCTF1, AHNAK, AICDA, AIF1, AIF1L, AJUBA, AK1, AK6, AKAP17A, AKAP4, AKAP8L, AKNA, AKNAD1, ALDOA, ALKBH5, ALYREF,
AMOT, ANAPC16, ANG, ANGEL2, ANK1, ANK2, ANK3, ANKRD1, ANKRD2, ANKRD23, ANKRD34A, ANKRD34B, ANKRD34C, ANKS1B, ANXA1, AP5Z1, APBB1, APC, APC2, APEX1, API5, APOBEC3A, APOBEC3B, APOBEC3C, APOBEC3D,
APOBEC3F, APOBEC3G, APOBEC3H, AR, ARC, ARF1, ARFGEF2, ARGLU1, ARHGAP18, ARHGAP4, ARHGAP6, ARHGEF2, ARHGEF25, ARID2, ARIH1, ARL3, ARL6, ARL6IP4, ARPC3, ASB2, ASCC1, ASCC2, ASCC3, ASPM, ASZ1,
ATAT1, ATF4, ATOH8, ATP2A1, ATP2B4, ATPAF2, ATXN2, ATXN2L, AURKA, AURKB, AURKC, AVIL, BAG2, BAG3, BAIAP2, BANP, BARD1, BASP1, BAZ2A, BBLN, BCAS2, BCAS3, BCL10, BCL11A, BCL2L11,
BCL6, BCLAF1, BCLAF3, BEX4, BFSP1, BFSP2, BGN, BICD1, BIN1, BIRC5, BLOC1S6, BMAL1, BMP10, BMP2K, BNIP3L, BOD1, BPI, BRD1, BRD2, BRD7, BTBD1, BTBD2, BUB1, BUB1B, BUB3,
C10orf71, C12orf57, C9orf72, CA3, CACNA1C, CACNA1D, CACNA1S, CACNB4, CACTIN, CALD1, CALM1, CALM2, CALM3, CALML6, CAMSAP1, CAMSAP2, CAMSAP3, CAPN3, CAPN6, CAPRIN1, CAPZB, CARHSP1, CARMIL1, CASC3, CASP1,
CASP14, CASQ1, CASQ2, CAV3, CAVIN4, CBLL1, CBX4, CBX5, CBY1, CCDC57, CCDC66, CCNB1, CCNL1, CCNL2, CCSAP, CCT2, CCT3, CCT4, CCT5, CCT6A, CCT7, CCT8, CD274, CD2AP, CD2BP2,
CDC20, CDC25C, CDC34, CDC40, CDC42, CDC5L, CDK1, CDK11A, CDK11B, CDK12, CDK13, CDK2, CDK2AP2, CDK5, CDK5R1, CDK5RAP2, CDK5RAP3, CDT1, CDYL, CELF1, CENPA, CENPC, CENPE, CENPF, CENPH,
CENPI, CENPK, CENPL, CENPM, CENPN, CENPO, CENPP, CENPQ, CENPS, CENPT, CENPU, CENPV, CENPW, CENPX, CEP112, CEP162, CEP295, CEP57, CEP57L1, CFAP100, CFAP107, CFAP126, CFAP141, CFAP144, CFAP161,
CFAP20, CFAP206, CFAP210, CFAP276, CFAP45, CFAP52, CFAP53, CFAP68, CFAP77, CFAP90, CFAP95, CFAP96, CFL2, CHAMP1, CHD5, CHMP1A, CHMP1B, CHMP2A, CHMP2B, CHMP3, CHMP4A, CHMP4B, CHMP4BP1, CHMP4C, CHMP5,
CHMP6, CHMP7, CHTOP, CIMAP1A, CIMAP1D, CIMIP2A, CIMIP2B, CIMIP2C, CIRBP, CIRSR, CKAP5, CLASP1, CLASP2, CLDN11, CLIP1, CLIP2, CLIP3, CLIP4, CLK2, CLK3, CLMP, CLOCK, CLTA, CLTB, CLTC,
CMA1, CMYA5, CNOT1, CNOT2, CNOT3, CNOT7, CNOT8, CNOT9, CNP, COBL, COIL, COL10A1, COL11A1, COL11A2, COL12A1, COL14A1, COL16A1, COL18A1, COL1A1, COL1A2, COL20A1, COL21A1, COL22A1, COL24A1, COL27A1,
COL2A1, COL3A1, COL4A1, COL4A2, COL4A3, COL4A4, COL4A5, COL4A6, COL5A1, COL5A2, COL5A3, COL6A1, COL6A2, COL6A3, COL6A5, COL6A6, COL7A1, COL8A1, COL8A2, COL9A1, COL9A2, COL9A3, COP1, COPS4, CORO1A,
CORO1B, CORO1C, CORO2A, CORO2B, CORO6, CORO7, COTL1, CPEB1, CPSF6, CRAMP1, CRHBP, CRNKL1, CRY2, CRYAB, CSDE1, CSNK1A1, CSNK1D, CSPP1, CSRP1, CSRP2, CSRP3, CTNNB1, CTPS1, CTPS2, CTR9,
CTSG, CTSH, CTTN, CUL3, CWC15, CWC22, CWC25, CXXC1, CYGB, CYLD, CYP2A6, DACH1, DAG1, DAZAP2, DCDC2, DCDC2B, DCDC2C, DCN, DCP1A, DCP1B, DCP2, DCPS, DCTN1, DCTN2, DCTN4,
DCXR, DDX1, DDX17, DDX19A, DDX19B, DDX25, DDX28, DDX39B, DDX3X, DDX3Y, DDX4, DDX42, DDX46, DDX5, DDX6, DEK, DES, DGKQ, DGKZ, DHX15, DHX30, DHX36, DHX9, DIAPH1, DIAPH2,
DIAPH3, DIS3L2, DISC1, DKC1, DLG1, DLGAP2, DMD, DMTN, DNAJA3, DNAJB4, DNAJB6, DNM1, DNM1L, DNM2, DNM3, DPP9, DPYSL2, DPYSL3, DRC4, DSN1, DSP, DST, DUSP11, DUSP21, DUSP22,
DVL1, DYNC1H1, DYNC1I1, DYNC1I2, DYNC1LI1, DYNC1LI2, DYNC2H1, DYNC2LI1, DYNLL1, DYNLT1, DYNLT3, DYRK1A, DYRK3, DZIP1, EAF1, EAF2, EAPP, EDC3, EDC4, EFCAB6, EFEMP1, EFEMP2, EFHB, EFHC1, EFHC2,
EFTUD2, EHMT2, EIF2S1, EIF3A, EIF3B, EIF4A1, EIF4A3, EIF4E, EIF4E2, EIF4EBP2, EIF4ENIF1, EIF4G1, EIF6, ELAVL1, ELL, ELN, ELOA, EMILIN1, EMILIN2, EMILIN3, EML1, EML3, EML4, ENDOV, ENKD1,
ENKUR, ENO1, EP400, EPAS1, EPPK1, ESPN, ESX1, ETAA1, EVPL, EWSR1, EXD1, EXO5, EXOSC7, EZR, FAM107A, FAM110A, FAM161A, FAM161B, FAM184A, FAM76A, FAM76B, FANCG, FASTK, FASTKD1, FASTKD2,
FASTKD3, FASTKD4, FASTKD5, FBF1, FBL, FBLL1, FBLN1, FBLN2, FBLN5, FBLN7, FBN1, FBN2, FBP2, FBXL22, FBXL4, FBXO22, FBXO28, FBXO32, FBXW11, FERMT2, FEV, FGF13, FHDC1, FHL2, FHL3,
FHOD3, FIBP, FIRRM, FKBP1A, FKBP1B, FLACC1, FLG, FLNA, FLNB, FLNC, FMN1, FMR1, FN1, FOXO4, FRG1, FSD1, FTO, FXR1, FXR2, FYN, FYTTD1, G3BP1, G3BP2, GADD45A, GAR1,
GARIN3, GARRE1, GAS2, GAS2L1, GAS2L2, GATAD2A, GATAD2B, GCAT, GCNT1, GDPD2, GEMIN4, GFAP, GGPS1, GIGYF2, GJA1, GJB6, GLI3, GLIS2, GLRX3, GPATCH11, GPATCH2, GPER1, GRAMD2B, GRB7, GRK5,
GRSF1, GSC, GTF2B, GTF2H2, GTF2H4, GTSE1, GTSF1, H1-4, H2AX, H3-3A, H3-3B, H3-5, H3-7, H3Y1, H3Y2, HABP4, HAUS1, HAUS2, HAUS3, HAUS4, HAUS5, HAUS6, HAUS7, HAUS8, HAX1,
HBP1, HCK, HDAC4, HDAC5, HDAC6, HECA, HELZ, HELZ2, HENMT1, HEXIM2, HID1, HIF1A, HIF3A, HINFP, HIPK1, HIPK2, HJURP, HLA-DRB1, HMBOX1, HNRNPA2B1, HNRNPAB, HNRNPK, HNRNPL, HNRNPM, HNRNPU,
HOMER1, HOXA6, HP1BP3, HRC, HSBP1, HSF1, HSF4, HSPA1A, HSPA1B, HSPB1, HSPB3, HSPB6, HSPB7, HSPG2, HSPH1, HTR2A, ICE1, ICE2, IDO1, IFI16, IFT70A, IFT70B, IGF2BP1, IGF2BP2, IGF2BP3,
IGFN1, IK, IL15, IL16, ILK, ILRUN, INA, INCENP, INF2, INPPL1, IQCH, IQGAP1, IQGAP2, ISG20, ISY1, ITGB1BP2, ITGB3BP, ITPKC, JADE1, JAM3, JPH1, JPH2, JUP, KAT2B, KAT5,
KAT6A, KAT8, KATNAL1, KATNAL2, KATNB1, KAZN, KCNA5, KCNAB2, KCNE1, KCNJ8, KCNN1, KCNN2, KCNN3, KCTD6, KEAP1, KHNYN, KIF11, KIF12, KIF13A, KIF13B, KIF14, KIF15, KIF16B, KIF17, KIF18A,
KIF18B, KIF19, KIF1A, KIF1B, KIF1C, KIF20A, KIF20B, KIF21A, KIF21B, KIF22, KIF23, KIF24, KIF25, KIF27, KIF28P, KIF2A, KIF2B, KIF2C, KIF3A, KIF3B, KIF3C, KIF4A, KIF5A, KIF5B, KIF5C,
KIF6, KIF7, KIF9, KIFAP3, KIFC1, KIFC2, KLF15, KLHL21, KLHL22, KLHL40, KLHL41, KMT2E, KNL1, KNSTRN, KNTC1, KPNB1, KPTN, KRT1, KRT10, KRT12, KRT13, KRT14, KRT15, KRT16, KRT17,
KRT18, KRT19, KRT2, KRT20, KRT23, KRT24, KRT25, KRT26, KRT27, KRT28, KRT3, KRT31, KRT32, KRT33A, KRT33B, KRT34, KRT35, KRT36, KRT37, KRT38, KRT39, KRT4, KRT40, KRT5, KRT6A,
KRT6B, KRT6C, KRT7, KRT71, KRT72, KRT73, KRT74, KRT75, KRT76, KRT77, KRT78, KRT79, KRT8, KRT80, KRT81, KRT82, KRT83, KRT84, KRT85, KRT86, KRT87P, KRT9, KRTAP1-1, KRTAP1-3, KRTAP1-4,
KRTAP1-5, KRTAP10-1, KRTAP10-10, KRTAP10-11, KRTAP10-12, KRTAP10-2, KRTAP10-3, KRTAP10-4, KRTAP10-5, KRTAP10-6, KRTAP10-7, KRTAP10-8, KRTAP10-9, KRTAP11-1, KRTAP12-1, KRTAP13-1, KRTAP13-2, KRTAP16-1, KRTAP2-1, KRTAP2-3, KRTAP2-4, KRTAP24-1, KRTAP25-1, KRTAP26-1, KRTAP27-1,
KRTAP29-1, KRTAP3-1, KRTAP3-2, KRTAP3-3, KRTAP4-1, KRTAP4-11, KRTAP4-12, KRTAP4-16, KRTAP4-2, KRTAP4-3, KRTAP4-4, KRTAP4-5, KRTAP4-6, KRTAP4-8, KRTAP4-9, KRTAP5-11, KRTAP9-2, KRTAP9-3, KRTAP9-4, KRTAP9-6, KRTAP9-7, KRTAP9-9, KY, LAMA1, LAMA2,
LAMA3, LAMA4, LAMA5, LAMB1, LAMB2, LAMB3, LAMB4, LAMC1, LAMC2, LAMC3, LARP1, LARP1B, LARP4, LARP4B, LCP1, LDB3, LDLRAP1, LHPP, LIMA1, LIMD1, LIMK1, LIN28A, LITAF, LMAN1, LMNA,
LMNB1, LMNTD2, LMOD1, LMOD2, LMOD3, LOX, LOXL1, LOXL2, LOXL3, LOXL4, LPXN, LRPPRC, LRRC10, LRRC39, LRRC49, LRWD1, LSG1, LSM1, LSM10, LSM14A, LSM14B, LSM3, LSM4, LSM6, LTBP1,
LTBP2, LTBP3, LTBP4, LUC7L2, LUC7L3, LUM, LUZP1, MACF1, MAD1L1, MAD2L1, MAEL, MAGOH, MAML1, MAML2, MAML3, MAP10, MAP1A, MAP1B, MAP1LC3C, MAP1S, MAP2K1, MAP2K2, MAP3K11, MAP4, MAP6,
MAP6D1, MAP7D2, MAP9, MAPK14, MAPK9, MAPRE1, MAPRE2, MAPRE3, MAPT, MARK2, MARK4, MATCAP1, MBD1, MBD4, MBNL1, MCRIP1, MCRIP2, MEAF6, MECOM, MEF2C, MEFV, MEIKIN, MEOX2, METTL3, MEX3A,
MEX3B, MFAP1, MFAP2, MFAP3, MFAP4, MFAP5, MICAL1, MID1, MID2, MIS12, MISP, MMP2, MMRN1, MMRN2, MNS1, MOBP, MORF4L1, MOV10, MOV10L1, MRTFB, MSL1, MSX2, MT3, MTA1, MTBP,
MTCL1, MTCL2, MTCL3, MTM1, MTMR12, MTREX, MTUS2, MX1, MX2, MYBPC1, MYBPC2, MYBPC3, MYBPH, MYBPHL, MYH1, MYH10, MYH11, MYH13, MYH14, MYH15, MYH2, MYH3, MYH4, MYH6, MYH7,
MYH7B, MYH8, MYH9, MYL1, MYL11, MYL12B, MYL2, MYL3, MYL4, MYL5, MYL6B, MYL7, MYL9, MYLK2, MYO18A, MYO18B, MYO1A, MYO1B, MYO1C, MYO1H, MYO3A, MYO5A, MYO6, MYO9A, MYO9B,
MYOD1, MYOM1, MYOM2, MYOM3, MYOT, MYOZ1, MYOZ2, MYOZ3, MYPN, MYZAP, NANOS2, NANOS3, NARF, NAV3, NBDY, NBR1, NCAPG2, NCKAP1, NCKAP5, NCKAP5L, NCKIPSD, NDC80, NDE1, NDEL1, NDRG1,
NEAT1, NEB, NEBL, NEFH, NEFL, NEFM, NEK2, NEK6, NES, NEXN, NFATC4, NFKBIZ, NHP2, NICN1, NIN, NME7, NOC3L, NOCT, NONO, NOP10, NOP58, NOS1, NOS1AP, NPAT, NPM1,
NR0B1, NR1H4, NR2F6, NR3C1, NR4A1, NR4A2, NRAP, NRDE2, NRIP1, NRP1, NSL1, NSRP1, NTN4, NUCLEOLIN, NUDT21, NUF2, NUFIP2, NUGGC, NUMA1, NUP107, NUP133, NUP160, NUP37, NUP43, NUP85,
NUP98, NUSAP1, NXF1, NXT1, NYNRIN, OBSCN, OBSL1, ODAM, ODF1, OGFOD1, OGG1, OIP5, OPA1, ORC2, PABPC1, PABPC1L, PABPC1L2A, PABPC1L2B, PABPC3, PABPC4, PABPC4L, PABPC5, PABPN1, PACRG, PAFAH1B1,
PAK1, PAK2, PALB2, PALLD, PAN2, PAN3, PARN, PARP12, PARP4, PARVA, PARVB, PASD1, PATL1, PATL2, PAWR, PBRM1, PCBP1, PDE4B, PDE4DIP, PDLIM1, PDLIM2, PDLIM3, PDLIM4, PDLIM5, PDLIM7,
PDX1, PECAM1, PGM5, PHAX, PHF10, PHF2, PHF5A, PHF7, PIAS1, PIAS2, PIAS3, PIERCE1, PIERCE2, PIN1, PINX1, PIP5K1A, PIWIL1, PIWIL2, PIWIL3, PIWIL4, PKP1, PKP2, PLAG1, PLCB1, PLEC,
PLK1, PLK2, PLK3, PLK5, PLRG1, PLS1, PLS3, PMF1, PNISR, PNN, PNRC2, POF1B, POLB, POLDIP3, POLI, POLR2D, POLR2M, POMP, POTEE, POTEF, POTEI, POTEJ, POTEKP, POU4F2, PPIE,
PPIG, PPIH, PPL, PPP1CC, PPP1R12A, PPP1R12B, PPP1R16B, PPP1R8, PPP2R5A, PPP3CA, PPP3CB, PPP4R3A, PPP4R3B, PQBP1, PRC1, PRCC, PRICKLE4, PRKAA1, PRKAA2, PRKACA, PRKD1, PRKN, PRP4K, PRPF18, PRPF19,
PRPF3, PRPF31, PRPF4, PRPF40A, PRPF40B, PRPF6, PRPF8, PRPH, PRRC2A, PRRC2B, PRRC2C, PSEN1, PSEN2, PSKH1, PSMA2, PSMA4, PSMA6, PSMC2, PSMC3, PSME4, PSPC1, PSRC1, PTBP1, PUM1, PUM2,
PVALEF, PYCARD, PYHIN1, PYROXD1, QKI, RAB11A, RAB3D, RAC1, RAC2, RAC3, RAD18, RADIL, RADX, RANGAP1, RASSF2, RBBP6, RBFOX1, RBM10, RBM11, RBM14, RBM15, RBM15B, RBM20, RBM25, RBM27,
RBM39, RBM4, RBM4B, RBM8A, RBPMS, RBPMS2, RC3H1, RC3H2, RCHY1, RCSD1, RDM1, REC8, REEP1, REEP2, REEP3, REEP4, REM1, RFXAP, RHOQ, RIBC1, RIBC2, RING1, RMDN1, RMDN2, RMDN3,
RMI2, RNF113A, RNF135, RNF34, RNPS1, ROCK1, ROCK2, RPL15, RPL28, RPL6, RPLP0, RPS4X, RPS6, RPTOR, RPUSD3, RPUSD4, RREB1, RSBN1L, RSPH1, RSRC1, RTEL1, RTN2, RUVBL1, RYR1, RYR2,
RYR3, S100A11, S100PBP, SAA1, SACK1H, SAMD4A, SAMD4B, SAP130, SAP18, SAP30BP, SARM1, SARNP, SART1, SART3, SAXO1, SAXO2, SAXO4, SCAPER, SCARNA17, SCARNA5, SCN1A, SCN3B, SCN5A, SCN8A, SCNM1,
SCO1, SCO2, SCTR, SDC4, SDCBP2, SDE2, SEC13, SEH1L, SEL1L2, SELENOS, SEPTIN9, SERP1, SERPINB1, SETD1A, SETD1B, SF3A1, SF3A2, SF3A3, SF3B1, SF3B2, SFMBT2, SFPQ, SGK1, SGO1, SGO2,
SH2B2, SHANK2, SHFL, SHROOM4, SHTN1, SIMC1, SIN3A, SIRAL1, SIRT2, SIRT7, SKA1, SKA2, SKA3, SLAIN1, SLAIN2, SLC1A4, SLC2A1, SLC4A1, SLC8A1, SLC8A3, SLMAP, SLU7, SMARCA4, SMARCB1, SMARCC1,
SMARCC2, SMARCD1, SMARCD2, SMARCE1, SMC1A, SMC4, SMC5, SMC6, SMG1, SMG5, SMG7, SMN1, SMN2, SMNDC1, SMPX, SMTNL1, SMU1, SMURF2, SNCA, SNCAIP, SNHG10, SNPH, SNRNP40, SNRNP70, SNRPA1,
SNRPB2, SNRPC, SNRPG, SNRPGP15, SNURF, SNURFL, SNW1, SON, SORBS2, SOX2, SPACA9, SPAG5, SPAG8, SPAST, SPC24, SPC25, SPDL1, SPECC1, SPECC1L, SPEF1, SPMIP10, SPMIP11, SPMIP6, SPMIP8, SPMIP9,
SPOP, SPOUT1, SPRTN, SPTAN1, SPTBN1, SPTBN4, SQSTM1, SRC, SREK1, SRI, SRP54, SRPK1, SRPK2, SRPRB, SRRM1, SRRM2, SRSF1, SRSF10, SRSF11, SRSF12, SRSF2, SRSF3, SRSF4, SRSF5, SRSF6,
SRSF7, SRSF8, SRSF9, SRY, SS18L1, SSB, SSNA1, STAU1, STAU2, STK17A, STUB1, STYXL2, SUGT1, SUMO1, SUMO3, SVIL, SYBU, SYF2, SYMPK, SYNC, SYNE1, SYNE2, SYNJ1, SYNM, SYNPO,
SYNPO2, SYNPO2L, TACC3, TAF5L, TARDBP, TBCB, TBCC, TBCD, TBCE, TCAP, TCERG1, TCF12, TCF15, TCHP, TCIM, TCP1, TCP11L1, TCP11L2, TDRD1, TDRD5, TDRD6, TDRD7, TDRD9, TDRKH, TEK,
TEKT1, TEKT2, TEKT3, TEKT4, TEKT5, TEKTIP1, TEKTL1, TENM1, TERT, TEX14, TFIP11, TGFBI, TGS1, THAP7, THOC1, THOC2, THOC3, THOC6, THOC7, THRAP3, THSD4, TIA1, TIAL1, TIMM50, TKT,
TLK2, TMEM179B, TMEM214, TMEM232, TMOD1, TMOD2, TMOD3, TMOD4, TMSB15A, TMSB15B, TMSB15C, TNK2, TNNC1, TNNC2, TNNI1, TNNI2, TNNI3, TNNT1, TNNT2, TNNT3, TNRC6A, TNRC6B, TNRC6C, TOE1, TOGARAM1,
TOGARAM2, TOP1, TOPORS, TP53BP1, TPGS1, TPGS2, TPM1, TPM2, TPM3, TPM4, TPPP, TPPP2, TPPP3, TPR, TPT1, TPX2, TRAPPC12, TRIM21, TRIM22, TRIM23, TRIM25, TRIM32, TRIM5, TRIM54, TRIM55,
TRIM63, TRIM69, TRIM71, TRPV4, TRUB2, TSC1, TTK, TTL, TTLL1, TTN, TUBA1A, TUBA1B, TUBA1C, TUBA3C, TUBA3D, TUBA3E, TUBA4A, TUBA4B, TUBA8, TUBAL3, TUBB, TUBB1, TUBB2A, TUBB2B, TUBB3,
TUBB4A, TUBB4B, TUBB6, TUBB8, TUBB8B, TUBD1, TUBE1, TUBG1, TUBG2, TUBGCP2, TUBGCP3, TUFT1, TUT1, TUT4, TWF1, TWF2, U2AF1, U2AF1L4, U2AF2, UBAP2, UBAP2L, UBASH3A, UBL5, UHMK1, UNC45A,
UNC45B, UPF1, UPP2, USH1G, USP36, USP5, USPL1, VCAN, VCL, VCP, VIM, VIRMA, VMAC, VPS18, VPS72, VRK1, VTN, WAC, WAPL, WAS, WBP4, WDR47, WHR1, WHRN, WIPF1,
WRAP53, WRN, WT1, WTAP, WTIP, XIRP2, XPO1, XRN1, YBX1, YES1, YLPM1, YTHDC1, YTHDC2, YTHDF1, YTHDF2, YTHDF3, ZAR1, ZAR1L, ZBTB16, ZBTB18, ZC3H11A, ZC3H11B, ZC3H11C, ZC3H12A, ZC3H12B,
ZC3H12C, ZC3H12D, ZC3H13, ZC3H14, ZC3H18, ZC3H8, ZFAND1, ZFP36, ZFP36L1, ZNF106, ZNF207, ZNF217, ZNF276, ZNF446, ZNF473, ZNF621, ZNF638, ZNF804A, ZNF821, ZNF830, ZNFX1, ZPR1, ZW10, ZWILCH, ZWINT
